Organism: Schizosaccharomyces pombe
Source: Gene Ontology annotations
Aspect: biological process
Evidence codes: IBA biological aspect of ancestor

Genes annotated directly (2):
- bms1 (GTP-binding protein Bms1): involved in, IBA
- tsr1 (ribosome biogenesis protein Tsr1): involved in, IBA

Further genes annotated to more specific terms (32):
- dhp1 (5'-3' exoribonuclease Dhp1)
- rrp9 (U3 snoRNP-associated protein Rrp9)
- rrp5 (U3 snoRNP-associated protein Rrp5)
- nop9 (RNA-binding protein Nop9)
- rpp21 (RNase MRP subunit)
- utp20 (U3 snoRNP protein Utp20)
- din1 (RNA NAD-cap (NAD-forming) hydrolase/RNA pyrophosphohydrolase Din1)
- rpp1 (RNA-binding RNA processing protein Rpp1)
- kri1 (krr family protein)
- pop23 (Rnase P/MRP subunit)
- pop100 (Rnase P/MRP subunit)
- rpl701 (RNase MRP subunit, ribosomal protein L7-like Rpl701)
- rmp1 (ribonuclease MRP complex subunit)
- esf2 (U3 snoRNP-associated protein Esf2)
- utp23 (rRNA processing protein Utp23)
- rcl1 (rRNA processing protein)
- noc4 (Mak21 family protein)
- utp13 (U3 snoRNP-associated protein Utp13)
- grc3 (polynucleotide kinase Grc3)
- enp1 (bystin family U3 and U14 snoRNA associated protein)
- pop5 (Rnase P/MRP subunit Pop5)
- pop4 (Rnase P/MRP subunit)
- utp18 (putative CGI-48 family protein)
- rrs1 (ribosome biogenesis protein Rrs1)
- pop7 (Rnase P/MRP subunit Pop7)
- rpp40 (Rnase P subunit)
- rpl3702 (60S ribosomal protein eL37)
- utp24 (rRNA endonuclease Utp24)
- rpl3703 (60S ribosomal protein eL37)
- rps21 (40S ribosomal protein S21)
- las1 (rixosome complex/ Las1 complex endonuclease Las1)
- pop8 (RNase P and RNase MRP subunit Pop8)

GO term: endonucleolytic cleavage of tricistronic rRNA transcript (SSU-rRNA, 5.8S rRNA, LSU-rRNA)
Endonucleolytic cleavage of a pre-rRNA molecule originally produced as a tricistronic rRNA transcript that contains the Small SubUnit (SSU) rRNA, the 5.8S rRNA, and the Large SubUnit (LSU) rRNA, in that order, from 5' to 3' along the primary transcript. Primary ribosomal RNA transcripts with three genes, in this order, are produced in the nuclei of many eukaryotic species, including S. cerevisiae.
Identifier: GO:0000479
Parent terms: is a rRNA processing
Child terms with annotated genes: endonucleolytic cleavage in ITS1 to separate SSU-rRNA from 5.8S rRNA and LSU-rRNA from tricistronic rRNA transcript (SSU-rRNA, 5.8S rRNA, LSU-rRNA) (20); cleavage in ITS2 between 5.8S rRNA and LSU-rRNA of tricistronic rRNA transcript (SSU-rRNA, 5.8S rRNA, LSU-rRNA) (6); endonucleolytic cleavage to generate mature 3'-end of SSU-rRNA from (SSU-rRNA, 5.8S rRNA, LSU-rRNA) (1); endonucleolytic cleavage to generate mature 5'-end of SSU-rRNA from (SSU-rRNA, 5.8S rRNA, LSU-rRNA) (5); endonucleolytic cleavage in 5'-ETS of tricistronic rRNA transcript (SSU-rRNA, 5.8S rRNA, LSU-rRNA) (8)
